Organism: Mus musculus
Source: miEAA, GO Annotations indirect mature

microRNAs (12):
- mmu-miR-129-2-3p
- mmu-miR-3085-3p
- mmu-miR-26a-5p
- mmu-miR-682
- mmu-let-7b-5p
- mmu-miR-1896
- mmu-miR-129-1-3p
- mmu-miR-452-3p
- mmu-miR-3064-5p
- mmu-miR-5101
- mmu-miR-129-5p
- mmu-miR-450b-5p

microRNA set: free ubiquitin chain polymerization (GO:0010994)
